rod photoreceptor outer segment
Mus musculus, Gene Ontology annotations

The outer segment of a vertebrate rod photoreceptor that contains sealed membrane discs that are not connected to the ciliary membrane and containing rhodopsin photoreceptor proteins.

Identifier: GO:0120200
Parent terms: is a photoreceptor outer segment
Aspect: cellular component
Evidence codes: IBA biological aspect of ancestor; IDA direct assay; IEA electronic annotation; IGI genetic interaction; IMP mutant phenotype; ISO sequence orthology

Genes annotated directly (10):
- Ank3 (ankyrin 3, epithelial): located in, IDA PMID:19299621
- Atp1a4 (ATPase, Na+/K+ transporting, alpha 4 polypeptide): located in, IEA; ISO
- Cep290 (centrosomal protein 290): is active in, IGI with Spata7 PMID:29899041
- Cnga1 (cyclic nucleotide gated channel alpha 1): located in, IDA PMID:15634774; IDA PMID:22802073
- Cngb1 (cyclic nucleotide gated channel beta 1): located in, IDA PMID:19299621; IDA PMID:22802073
- Gucy2f (guanylate cyclase 2f): is active in, IBA | located in, IDA PMID:17255100; IDA PMID:21078983
- Rd3 (retinal degeneration 3): located in, IDA PMID:21078983
- Slc24a1 (solute carrier family 24 (sodium/potassium/calcium exchanger), member 1): located in, IDA PMID:26246500
- Spata7 (spermatogenesis associated 7): is active in, IGI with Cep290 PMID:29899041; IMP PMID:29899041; IBA
- Tmem237 (transmembrane protein 237): located in, IDA (part of retina) PMID:20375344
